SMN complex
Aspergillus nidulans FGSC A4, Gene Ontology annotations

A protein complex that contains the survival motor neuron (SMN) protein and at least eight additional integral components, including the Gemin2-8 and Unrip proteins; the complex is found in the cytoplasm and in nuclear Gems, and is involved in spliceosomal snRNP assembly in the cytoplasm and in pre-mRNA splicing in the nucleus.

Identifier: GO:0032797
Synonyms: SMN core complex; survival motor neuron complex
Parent terms: is a Sm-like protein family complex; part of SMN-Sm protein complex
Aspect: cellular component
Evidence codes: IBA biological aspect of ancestor

Genes annotated directly (1):
- ANIA_01507 (DUF3807 domain-containing protein): part of, IBA
